Organism: Homo sapiens
Source: ChEA3 tissue library, all tissues
Content: genes co-expressed with the factor in samples of this tissue

Co-expressed genes (300):
RP11-722G7.1, BTBD9, XKR4, PBX1, DPP6, CCT6B, GRIA3, LSAMP, KPNA5, SLC1A6, GABBR2, WHAMMP3, GRM5, DNM3, ZBTB20, PGM2L1, KIAA0408, SCN3A, KAT7, SHISA9, RUNX1T1, ZBTB8B, C12orf76, NCAM1, MGAT4C,
GABRG2, CACNB4, CACNA1A, SLITRK5, SENP7, MAGI2, GPR137C, FGF13, GABARAPL2, HNRNPA1P54, CCDC122, SCN2A, BEND2, NCALD, OPRD1, KLHL1, TTC7B, CELF4, KCNAB1, STMN2, CTNNA2, RP5-1000K24.2, CDKL5, PVALB, GPM6A,
BTBD8, TOX3, SBSPON, RTN1, SAG, FRMPD1, ATL1, PCDHA4, GNB5, GABRA1, GP6, ATP8A2, PTCHD1, RAB3C, CYSLTR1, PCP2, RP11-169L17.3, NSG1, OLA1P3, GNAO1, CDKL1, KCNIP4, PGBD4, FRRS1L, KIF28P,
CAMK2N1, PCP4, PDZD7, ELMOD1, ALDOC, SNAP91, CADM2, CSRNP3, KCNJ6, KIF3A, SCD5, PCNPP1, KCNV1, MPIG6B, CAMTA1, MAP2, CABP5, INTU, SUZ12P1, CDH8, WHAMMP2, LANCL3, PCDHB1, MCF2L2, TRAPPC3L,
KIDINS220, TMEM213, TCF23, ZNF527, NTM, ERC2, ARL10, CFAP69, GSTO2, RIPPLY3, TTLL7, RPSAP36, ODF2L, ADAMTSL3, ZNF506, ACKR2, LMO3, PAQR7, RP3-403A15.5, PCNX2, CPEB3, ANKS1B, EBF3, AC068491.3, TBC1D8B,
ANK3, CSMD3, PPBPP2, TRAPPC2, RHD, SPINK9, SCLY, MAP3K7CL, RNFT2, STMP1, ZC3H11D, CDH7, SPATA6L, CALB1, CA8, HERC2P5, TMEM40, GNG13, ASB3, PPP2R2B, DDX11L10, ZNF891, RP11-455G16.1, NPFFR1, SLC9A4,
GRID2, TACR3, ACSL6, KLHL33, AP003068.18, RP11-1180F24.1, KCNMB1, RIT1, CA5A, ZNF100, GRIA2, ZNF382, CCDC30, TMEM108, TUBB1, NOVA1, ASPA, ZNF793, DMAC2L, NUDT9, FAXDC2, CDH18, HERC2P8, CADM1, CXCR2P1,
PKD1L2, RP11-113I24.1, EFCAB5, CCDC169, RGS18, TMEM212, FRK, TREML1, MFAP3L, FBXO48, SPATA17, TRIM72, SLITRK4, CNTN1, ANKRD36B, ZNF66, CNKSR2, PLA2G4C, PF4V1, HECW1, RP11-578F21.9, PDE6A, SHOX, AKAP19, C4orf36,
ELAVL2, PRKAR2B, USHBP1, RPS6KA5, PXMP4, ZNF26, HCN1, GARNL3, ASIC2, MARCHF2, KCTD8, RILPL1, GSTA6P, ATP10B, AQP6, GBP1P1, PCDH17, PAK3, LARGE1, DOK6, ACRBP, PHACTR3, ZNF542P, KRT222, LRTM1,
AC002429.5, AC019109.1, DDX11L9, ATP8A2P3, OR7E94P, AFMID, NRXN3, LRRC49, INSYN1, MYO3B, WTIP, CEP41, AP4S1, DDX25, PPIAL4G, KSR2, CATSPERG, TCAF2, SCGB1C1, TOGARAM2, SELENOW, FFAR4, RSKR, ITPR1, RSPH3,
SLC29A4, ZBTB8A, MYLK3, PPP5D1P, AC026369.1, WIPF3, TOGARAM1, DDX11L1, STOX2, SH3BGRL2, NEGR1, SCGB1C2, CROCCP3, HTN1, RP11-307A17.2, FAM228B, HTR5A, UBE2QL1, GAP43, NSG2, RTN4, FRMD3, ARMCX4, RP11-10G12.2, SCN2B,
SGIP1, PF4, RP11-58E21.1, GP1BA, MTHFD2P1, NCBP2L, EFCAB3, SLC36A2, OR11A1, KCNJ5, ELAVL4, RP11-680E19.1, ZNF713, MYT1L, NAPG, RP1-34L19.1, TRPC3, CCDC90B, PKIA, RGS6, TMEM266, LRRC37A, ZKSCAN3, NREP, C11orf87

Transcription factor: ZNF385D (zinc finger protein 385D)
